microRNA set: ZFC3H1
Species: Homo sapiens
Database: miEAA, NPInter mature

microRNAs (120):
- hsa-miR-181b-5p
- hsa-miR-3162-5p
- hsa-miR-3128
- hsa-miR-541-3p
- hsa-miR-191-3p
- hsa-miR-1292-5p
- hsa-miR-181c-3p
- hsa-miR-548m
- hsa-miR-561-3p
- hsa-miR-4308
- hsa-miR-432-3p
- hsa-miR-3174
- hsa-miR-520h
- hsa-miR-562
- hsa-miR-216b-5p
- hsa-miR-605-5p
- hsa-miR-200b-3p
- hsa-miR-1224-3p
- hsa-miR-182-3p
- hsa-miR-520g-3p
- hsa-miR-524-3p
- hsa-miR-3161
- hsa-miR-3159
- hsa-miR-1288-3p
- hsa-miR-873-5p
- hsa-miR-944
- hsa-miR-181a-3p
- hsa-miR-135a-3p
- hsa-miR-613
- hsa-miR-129-2-3p
- hsa-miR-92a-1-5p
- hsa-miR-559
- hsa-miR-323b-3p
- hsa-miR-643
- hsa-miR-520d-3p
- hsa-miR-548a-5p
- hsa-miR-429
- hsa-miR-513a-3p
- hsa-miR-186-3p
- hsa-miR-1283
- hsa-miR-135b-3p
- hsa-miR-3158-3p
- hsa-miR-548i
- hsa-miR-632
- hsa-miR-4275
- hsa-miR-3129-5p
- hsa-miR-126-3p
- hsa-miR-890
- hsa-miR-607
- hsa-miR-199b-3p
- hsa-miR-206
- hsa-miR-16-1-3p
- hsa-miR-21-3p
- hsa-miR-450b-3p
- hsa-miR-181d-5p
- hsa-miR-190a-5p
- hsa-miR-1-3p
- hsa-miR-548h-5p
- hsa-miR-4263
- hsa-miR-26a-2-3p
- hsa-miR-548b-3p
- hsa-miR-26b-3p
- hsa-miR-496
- hsa-miR-340-3p
- hsa-miR-526b-3p
- hsa-miR-3185
- hsa-miR-548n
- hsa-miR-30e-3p
- hsa-miR-190b-5p
- hsa-miR-138-2-3p
- hsa-miR-1298-5p
- hsa-miR-3169
- hsa-miR-4274
- hsa-miR-655-3p
- hsa-miR-365a-3p
- hsa-miR-548j-5p
- hsa-miR-568
- hsa-miR-1297
- hsa-miR-342-3p
- hsa-miR-142-3p
- hsa-miR-548w
- hsa-miR-548d-3p
- hsa-miR-30d-3p
- hsa-miR-548c-3p
- hsa-miR-382-3p
- hsa-miR-3126-3p
- hsa-miR-205-3p
- hsa-miR-15b-3p
- hsa-miR-656-3p
- hsa-miR-1244
- hsa-miR-548t-5p
- hsa-miR-27a-3p
- hsa-miR-1271-5p
- hsa-miR-548k
- hsa-miR-187-3p
- hsa-miR-30c-1-3p
- hsa-miR-330-3p
- hsa-miR-577
- hsa-miR-499a-3p
- hsa-miR-2278
- hsa-miR-4269
- hsa-miR-96-3p
- hsa-miR-30b-3p
- hsa-miR-144-3p
- hsa-miR-1305
- hsa-miR-3201
- hsa-miR-200c-3p
- hsa-miR-4288
- hsa-miR-410-3p
- hsa-miR-146b-3p
- hsa-miR-199a-3p
- hsa-miR-4262
- hsa-miR-3199
- hsa-miR-4272
- hsa-miR-1252-5p
- hsa-miR-346
- hsa-miR-129-1-3p
- hsa-miR-30a-3p
- hsa-miR-590-3p
- hsa-miR-548l
